# regulation of myoblast fusion

Organism: Homo sapiens
Source: Harmonizome dataset GO Biological Process Annotations
Set type: biological process
Association: gene-biological process associations from curated gene annotations
Measurement: association by literature curation

Any process that modulates the frequency, rate or extent of myoblast fusion. (Gene Ontology, GO_1901739)

Genes (17):
- CD53 (CD53 molecule)
- CFLAR (CASP8 and FADD like apoptosis regulator)
- CXCL10 (C-X-C motif chemokine ligand 10)
- CXCL12 (C-X-C motif chemokine ligand 12)
- CXCL9 (C-X-C motif chemokine ligand 9)
- EHD1 (EH domain containing 1)
- EHD2 (EH domain containing 2)
- FLT3LG (fms related receptor tyrosine kinase 3 ligand)
- GDF15 (growth differentiation factor 15)
- IL36G (interleukin 36 gamma)
- MAPK14 (mitogen-activated protein kinase 14)
- MYF5 (myogenic factor 5)
- MYF6 (myogenic factor 6)
- MYOD1 (myogenic differentiation 1)
- MYOG (myogenin)
- SCGB3A1 (secretoglobin family 3A member 1)
- TNFSF14 (TNF superfamily member 14)

Link: http://amigo.geneontology.org/amigo/term/GO:1901739
